# Klatskin Tumor

Organism: Homo sapiens
Source: Harmonizome dataset DisGeNET Gene-Disease Associations
Set type: disease
Association: gene-disease associations curated from genetic association studies
Measurement: genetic association by data aggregation from genome-wide association and other genetic association studies

Genes (46):
MME MINDY4 BCL6 PIK3CB MS4A1 CTNNB1 WNT2 PIK3CA PIK3CG HK1 SLC38A1 GAB1 PRR11 TCF4 PIWIL2 VEGFA ADAM10 CCND1 FOXM1 SETD2 NAT9 TP53 MBD2 DUSP1 IRF4
PGRMC1 NGF ADAM9 ADAM17 HDGF AQP1 KRT20 HGF TNF PKM MMP9 SDC2 MACC1 CD79A PIK3CD DNMT1 HIF1A MUM1 SMUG1 CXCR4 KDR

Link: https://www.disgenet.org/browser/0/1/0/C0206702
